# coloboma

Organism: Mus musculus
Source: Mouse Genome Informatics, Mammalian Phenotype annotations of single-gene genotypes

anomaly in which some of the structures of the eye are absent due to incomplete fusion of the fetal intraocular fissure during gestation

Genes whose perturbation gives this phenotype (37):
- Arhgap35 (Rho GTPase activating protein 35): Arhgap35<tm1Jset>/Arhgap35<tm1Jset> PMID:11044403
- Atmin (ATM interactor): Atmin<gpg6>/Atmin<gpg6> PMID:25294941; Atmin<m1H>/Atmin<m1H> PMID:25294941; Atmin<gpg6>/Atmin<m1H> PMID:25294941
- Ccp110 (centriolar coiled coil protein 110): Ccp110<tm1.2Asw>/Ccp110<tm1.2Asw> PMID:26965371
- Chd7 (chromodomain helicase DNA binding protein 7): Chd7<Gt(S20-7E1)Sor>/Chd7<+> PMID:26670829
- Cm (coloboma deletion region): Cm/+ PMID:7283170
- Col4a2 (collagen, type IV, alpha 2): Col4a2<em1(IMPC)Wtsi>/Col4a2<em1(IMPC)Wtsi>
- Dsht: Dsht/Dsht<+>
- Dynll1 (dynein light chain LC8-type 1): Dynll1<Gt(EUCE0287d04)Hmgu>/Dynll1<Gt(EUCE0287d04)Hmgu> PMID:25294941
- Ehbp1l1 (EH domain binding protein 1-like 1): Ehbp1l1<tm1a(EUCOMM)Wtsi>/Ehbp1l1<tm1a(EUCOMM)Wtsi>
- Frem1 (Fras1 related extracellular matrix protein 1): Frem1<bat>/Frem1<bat> PMID:21507892
- Gas1 (growth arrest specific 1): Gas1<tm1Fan>/Gas1<tm1Fan> PMID:11456441
- gpg2: gpg2/gpg2 PMID:19235720
- gpg3: gpg3/gpg3 PMID:19235720
- gpg4: gpg4/gpg4 PMID:19235720
- Grhl2 (grainyhead like transcription factor 2): Grhl2<m1Nisw>/Grhl2<m1Nisw> PMID:21377456
- hle: hle/hle PMID:19614604
- Iac (iris anomaly with cataract): Iac/Iac<+> PMID:3209064
- Ift88 (intraflagellar transport 88): Ift88<cbbs>/Ift88<cbbs> PMID:19036983; Ift88<cbbs>/Ift88<tm1.1Bky> PMID:19036983
- Mitf (melanogenesis associated transcription factor): Mitf<Mi-H>/Mitf<Rorp> PMID:11929848; Mitf<Rorp>/Mitf<Rorp> PMID:11929848; Mitf<Mi>/Mitf<Mi> PMID:4963367
- Nosip (nitric oxide synthase interacting protein): Nosip<Gt(OST138992)Lex>/Nosip<Gt(OST138992)Lex> PMID:25546391
- Ntn1 (netrin 1): Ntn1<tm1.2Good>/Ntn1<tm1.2Good> PMID:31162046
- Pax2 (paired box 2): Pax2<tm1Pgr>/Pax2<tm1Pgr> PMID:8951055
- Pax6 (paired box 6): Pax6<Sey-Dey>/Pax6<+> PMID:103464; Pax6<Sey-H>/Pax6<+> PMID:3794606; Pax6<132-14Neu>/Pax6<132-14Neu> PMID:9166583; 3 more
- Phactr4 (phosphatase and actin regulator 4): Phactr4<humdy>/Phactr4<humdy> PMID:17609112
- Pign (phosphatidylinositol glycan anchor biosynthesis, class N): Pign<m1Nisw>/Pign<m1Nisw>
- Porcn (porcupine O-acyltransferase): Porcn<tm1.1Lcm>/Porcn<tm1.2Lcm> PMID:25451153; Porcn<tm1.2Lcm>/Porcn<tm1.2Lcm> PMID:25451153
- Rala (Ras like proto-oncogene A): Rala<tm1a(EUCOMM)Wtsi>/Rala<tm1a(EUCOMM)Wtsi>
- Ranbp1 (RAN binding protein 1): Ranbp1<Gt(S17-6E1)1.1Sor>/Ranbp1<Gt(S17-6E1)1.1Sor> PMID:25452572
- Rgsc1677: Rgsc1677/Rgsc1677<+>
- Rvm (retinal vascular mass): Rvm/Rvm<+> PMID:11929848
- Rybp (RING1 and YY1 binding protein): Rybp<tm1Nisa>/Rybp<+> PMID:17470285
- Slc13a4 (solute carrier family 13 (sodium/sulfate symporters), member 4): Slc13a4<tm1a(EUCOMM)Wtsi>/Slc13a4<tm1a(EUCOMM)Wtsi> PMID:26292834
- Smg9 (SMG9 nonsense mediated mRNA decay factor): Smg9<tm1b(EUCOMM)Wtsi>/Smg9<tm1b(EUCOMM)Wtsi>
- Specc1l (sperm antigen with calponin homology and coiled-coil domains 1-like): Specc1l<em3Kumc>/Specc1l<em3Kumc> PMID:34302166; Specc1l<em4Kumc>/Specc1l<em4Kumc> PMID:34302166; Specc1l<em4Kumc>/Specc1l<+> PMID:34302166; 1 more
- Trp53bp2 (transformation related protein 53 binding protein 2): Trp53bp2<tm1Xlu>/Trp53bp2<tm1Xlu> PMID:27447114
- Vax1 (ventral anterior homeobox 1): Vax1<tm1Grl>/Vax1<tm1Grl> PMID:10601035; Vax1<tm1Grl>/Vax1<tm1Grl> PMID:15905411; Vax1<tm1Pgr>/Vax1<tm1Pgr> PMID:10601036
- Vax2 (ventral anterior homeobox 2): Vax2<tm1Sba>/Vax2<tm1Sba> PMID:11830579; Vax2<tm1Grl>/Vax2<tm1Grl> PMID:15905411

Further genes annotated to more specific terms (13):
- Arb2a (ARB2 cotranscriptional regulator A)
- Cited2 (Cbp/p300-interacting transactivator, with Glu/Asp-rich carboxy-terminal domain, 2)
- Glce (glucuronyl C5-epimerase)
- Hs2st1 (heparan sulfate 2-O-sulfotransferase 1)
- Jag1 (jagged 1)
- Kdm2b (lysine (K)-specific demethylase 2B)
- Lrp6 (low density lipoprotein receptor-related protein 6)
- Ltbp3 (latent transforming growth factor beta binding protein 3)
- Myo10 (myosin X)
- Ndst1 (N-deacetylase/N-sulfotransferase (heparan glucosaminyl) 1)
- Rpl24 (ribosomal protein L24)
- Rps7 (ribosomal protein S7)
- Smoc1 (SPARC related modular calcium binding 1)

Identifier: MP:0005262
Parent terms: is a abnormal eye development
Child terms with annotated genes: retina coloboma (5); optic disk coloboma (1); optic nerve coloboma (3); uveal coloboma (13)
